# negative regulation of telomere capping (GO:1904354)

Organism: Mus musculus
Source: miEAA, GO Annotations indirect mature

microRNAs (13):
mmu-miR-140-5p, mmu-miR-3100-3p, mmu-miR-342-3p, mmu-miR-377-3p, mmu-miR-466f-3p, mmu-miR-466f-5p, mmu-miR-466q, mmu-miR-467f, mmu-miR-542-3p, mmu-miR-669c-3p, mmu-miR-672-3p, mmu-miR-704, mmu-miR-7b-5p
